microRNA set: GUGGGAG
Species: Homo sapiens
Database: miEAA, miRBase Seed family mature

microRNAs (2):
hsa-miR-1233-5p, hsa-miR-6778-5p
